Organism: Homo sapiens
Source: Rat Genome Database disease ontology annotations
Evidence codes: ISO sequence orthology

Genes annotated directly (1):
- FCGR2B (Fc gamma receptor IIb): ISO PMID:25580480

Disease: Phospholipidosis
Conditions characterized by abnormal phospholipid deposition due to disturbance in lipid metabolism.
Identifier: DOID:9007398
Synonyms: phospholipidoses
Parent terms: is a lipid storage disease
